# negative regulation of ion transport (GO:0043271)

Organism: Danio rerio
Source: FishEnrichr library GO Biological Process 2018
Set type: genes annotated to a Gene Ontology biological process

Genes (10):
- vipb (vasoactive intestinal peptide b)
- adcyap1b (adenylate cyclase activating polypeptide 1b)
- vip (vasoactive intestinal peptide)
- inpp5kb (inositol polyphosphate-5-phosphatase Kb)
- inpp5ka (inositol polyphosphate-5-phosphatase Ka)
- adcyap1a (adenylate cyclase activating polypeptide 1a)
- gpm6ba (glycoprotein M6Ba)
- gpm6bb (glycoprotein M6Bb)
- snx16 (sorting nexin 16)
- pxk (PX domain containing serine/threonine kinase)
